Gene list: SDCCAG8
Species: Homo sapiens
Database: Harmonizome dataset Pathway Commons Protein-Protein Interactions
Description: serologically defined colon cancer antigen 8. This gene encodes a centrosome associated protein. This protein may be involved in organizing the centrosome during interphase and mitosis. Mutations in this gene are associated with retinal-renal ciliopathy. [provided by RefSeq, Oct 2010] (NCBI Entrez Gene Database, 10806)
Link: http://www.ncbi.nlm.nih.gov/gene/10806
Set type: interacting protein
Association: protein-protein associations from low-throughput or high-throughput protein-protein interaction data
Measurement: association by data aggregation

Genes (28):
AIMP1 AIMP2 AJUBA AURKA CDK11A CDK11B CEP164 CEP192 DARS1 EEF1E1 EPRS1 HARS2 IARS1 KARS1 LARS1 MARS1 NARS2 NRF1 OLA1 QARS RARS1 SDCBP SEPSECS SRSF2 TARS1
TRAF6 TSC1 ZNF423
